# AC016710.1

Organism: Homo sapiens
Source: miEAA, NPInter mature

microRNAs (4):
- hsa-miR-376c-3p
- hsa-miR-376a-3p
- hsa-miR-196b-3p
- hsa-miR-376b-3p
